Organism: Homo sapiens
Source: Harmonizome dataset HMDB Metabolites of Enzymes
Set type: metabolite
Association: protein-metabolite associations by manual literature curation
Measurement: association by literature curation

Genes (77):
- ATP11B (ATPase phospholipid transporting 11B (putative))
- PLA2G4F (phospholipase A2 group IVF)
- PLSCR3 (phospholipid scramblase 3)
- PLA2G4A (phospholipase A2 group IVA)
- PITPNB (phosphatidylinositol transfer protein beta)
- PTDSS1 (phosphatidylserine synthase 1)
- PLA2G6 (phospholipase A2 group VI)
- PLD4 (phospholipase D family member 4)
- PEBP1 (phosphatidylethanolamine binding protein 1)
- ATP8B2 (ATPase phospholipid transporting 8B2)
- ATP10B (ATPase phospholipid transporting 10B (putative))
- PLA2G2F (phospholipase A2 group IIF)
- PCYT1A (phosphate cytidylyltransferase 1A, choline)
- SGMS2 (sphingomyelin synthase 2)
- PITPNM3 (PITPNM family member 3)
- PLA2G10 (phospholipase A2 group X)
- PLA2G4D (phospholipase A2 group IVD)
- PNPLA6 (patatin like domain 6, lysophospholipase)
- PEMT (phosphatidylethanolamine N-methyltransferase)
- LYPLA1 (lysophospholipase 1)
- CHPT1 (choline phosphotransferase 1)
- PLA2G2C (phospholipase A2 group IIC)
- SGMS1 (sphingomyelin synthase 1)
- PEBP4 (phosphatidylethanolamine binding protein 4)
- APOA5 (apolipoprotein A5)
- PLA2G4B (phospholipase A2 group IVB)
- PITPNM2 (phosphatidylinositol transfer protein membrane associated 2)
- PLA2G5 (phospholipase A2 group V)
- ATP10A (ATPase phospholipid transporting 10A (putative))
- ATP8B1 (ATPase phospholipid transporting 8B1)
- PITPNM1 (phosphatidylinositol transfer protein membrane associated 1)
- ATP11A (ATPase phospholipid transporting 11A)
- ATP8A1 (ATPase phospholipid transporting 8A1)
- LCAT (lecithin-cholesterol acyltransferase)
- CEPT1 (choline/ethanolamine phosphotransferase 1)
- PLD3 (phospholipase D family member 3)
- LRAT (lecithin retinol acyltransferase)
- PLSCR4 (phospholipid scramblase 4)
- CHKA (choline kinase alpha)
- PLB1 (phospholipase B1)
- PLA2G3 (phospholipase A2 group III)
- MOGAT2 (monoacylglycerol O-acyltransferase 2)
- PLA2G1B (phospholipase A2 group IB)
- CLC (Charcot-Leyden crystal galectin)
- PCTP (phosphatidylcholine transfer protein)
- PLTP (phospholipid transfer protein)
- ATP10D (ATPase phospholipid transporting 10D (putative))
- PLA2G4C (phospholipase A2 group IVC)
- PLSCR2 (phospholipid scramblase 2)
- ABCB4 (ATP binding cassette subfamily B member 4)
- PLA2G12A (phospholipase A2 group XIIA)
- PLSCR1 (phospholipid scramblase 1)
- PLCD3 (phospholipase C delta 3)
- LYPLA2 (lysophospholipase 2)
- LPCAT1 (lysophosphatidylcholine acyltransferase 1)
- ATP8B4 (ATPase phospholipid transporting 8B4 (putative))
- ATP8B3 (ATPase phospholipid transporting 8B3)
- PLA2G4E (phospholipase A2 group IVE)
- BDH1 (3-hydroxybutyrate dehydrogenase 1)
- SCGB1A1 (secretoglobin family 1A member 1)
- ATP8A2 (ATPase phospholipid transporting 8A2)
- LPCAT2 (lysophosphatidylcholine acyltransferase 2)
- ATP9A (ATPase phospholipid transporting 9A)
- ATP11C (ATPase phospholipid transporting 11C (ATP11C blood group))
- PLA2G15 (phospholipase A2 group XV)
- PLA2G2A (phospholipase A2 group IIA)
- PLA2G2E (phospholipase A2 group IIE)
- PCYT1B (phosphate cytidylyltransferase 1B, choline)
- PLA2G12B (phospholipase A2 group XIIB)
- PLD2 (phospholipase D2)
- PITPNA (phosphatidylinositol transfer protein alpha)
- PLA2G2D (phospholipase A2 group IID)
- PLSCR5 (phospholipid scramblase family member 5)
- ARFGAP1 (ARF GTPase activating protein 1)
- PLD6 (phospholipase D family member 6)
- PLD1 (phospholipase D1)
- LPCAT3 (lysophosphatidylcholine acyltransferase 3)

Set: PC(15:0/18:1(11Z))
Link: http://www.hmdb.ca/metabolites/HMDB07938
